Organism: Homo sapiens
Source: DisGeNET, curated associations
Class: Neoplastic Process

Associated genes (43):
- SUFU (SUFU negative regulator of hedgehog signaling): score 0.74; CTD, GENOMICS_ENGLAND, ORPHANET; 5 papers
- PTCH1 (patched 1): score 0.32; CTD; 3 papers
- KDM4C (lysine demethylase 4C): score 0.31; CTD; 1 papers
- APC (APC regulator of Wnt signaling pathway): score 0.30; CTD; 1 papers
- ATOH1 (atonal bHLH transcription factor 1): score 0.30; CTD; 1 papers
- BRCA2 (BRCA2 DNA repair associated): score 0.30; CTD; 0 papers
- CCNE1 (cyclin E1): score 0.30; CTD; 1 papers
- CDK6 (cyclin dependent kinase 6): score 0.30; CTD; 2 papers
- CTNNB1 (catenin beta 1): score 0.30; CTD; 0 papers
- DNMT1 (DNA methyltransferase 1): score 0.30; CTD; 1 papers
- ERBB2 (erb-b2 receptor tyrosine kinase 2): score 0.30; CTD; 1 papers
- ESR2 (estrogen receptor 2): score 0.30; CTD; 1 papers
- FLI1 (Fli-1 proto-oncogene, ETS transcription factor): score 0.30; CTD; 1 papers
- HIC1 (HIC ZBTB transcriptional repressor 1): score 0.30; CTD; 1 papers
- MPL (MPL proto-oncogene, thrombopoietin receptor): score 0.30; CTD; 1 papers
- MYC (MYC proto-oncogene, bHLH transcription factor): score 0.30; CTD; 1 papers
- MYCL (MYCL proto-oncogene, bHLH transcription factor): score 0.30; CTD; 1 papers
- MYCN (MYCN proto-oncogene, bHLH transcription factor): score 0.30; CTD; 1 papers
- OTX2 (orthodenticle homeobox 2): score 0.30; CTD; 1 papers
- PDGFRA (platelet derived growth factor receptor alpha): score 0.30; CTD; 1 papers
- PIK3CG (phosphatidylinositol-4,5-bisphosphate 3-kinase catalytic subunit gamma): score 0.30; CTD; 1 papers
- BRD2 (bromodomain containing 2): score 0.30; CTD; 1 papers
- S100A4 (S100 calcium binding protein A4): score 0.30; CTD; 1 papers
- S100A6 (S100 calcium binding protein A6): score 0.30; CTD; 1 papers
- S100A10 (S100 calcium binding protein A10): score 0.30; CTD; 1 papers
- SCG5 (secretogranin V): score 0.30; CTD; 1 papers
- SKP2 (S-phase kinase associated protein 2): score 0.30; CTD; 1 papers
- STAT3 (signal transducer and activator of transcription 3): score 0.30; CTD; 1 papers
- VAV1 (vav guanine nucleotide exchange factor 1): score 0.30; CTD; 1 papers
- KAT6A (lysine acetyltransferase 6A): score 0.30; CTD; 1 papers
- BRD3 (bromodomain containing 3): score 0.30; CTD; 1 papers
- PTCH2 (patched 2): score 0.30; CTD; 0 papers
- IRS2 (insulin receptor substrate 2): score 0.30; CTD; 1 papers
- SCML2 (Scm polycomb group protein like 2): score 0.30; CTD; 1 papers
- RASSF1 (Ras association domain family member 1): score 0.30; CTD; 1 papers
- KDM4B (lysine demethylase 4B): score 0.30; CTD; 1 papers
- BRD4 (bromodomain containing 4): score 0.30; CTD; 1 papers
- PRAME (PRAME nuclear receptor transcriptional regulator): score 0.30; CTD; 1 papers
- EHMT1 (euchromatic histone lysine methyltransferase 1): score 0.30; CTD; 1 papers
- L3MBTL2 (L3MBTL histone methyl-lysine binding protein 2): score 0.30; CTD; 1 papers
- L3MBTL3 (L3MBTL histone methyl-lysine binding protein 3): score 0.30; CTD; 1 papers
- STRADA (STE20 related adaptor alpha): score 0.30; CTD; 1 papers
- SMYD4 (SET and MYND domain containing 4): score 0.30; CTD; 1 papers

Disease: Desmoplastic Medulloblastoma
UMLS: C0751291
